# amino acid export across plasma membrane

Organism: Aspergillus nidulans FGSC A4
Source: Gene Ontology annotations
Aspect: biological process
Evidence codes: IEA electronic annotation

The directed movement of amino acids from inside of a cell, across the plasma membrane and into the extracellular region.

Genes annotated directly (1):
- ANIA_05656 (MFS transporter): involved in, IEA

Identifier: GO:0032973
Synonyms: amino acid efflux
Parent terms: is a amino acid transmembrane transport; is a export across plasma membrane
